microRNA set: proline:proton symporter activity (GO:0005297)
Species: Mus musculus
Database: miEAA, GO Annotations indirect mature

microRNAs (4):
mmu-miR-17-5p, mmu-miR-19b-3p, mmu-miR-26a-5p, mmu-miR-377-3p
